Organism: Homo sapiens
Source: Harmonizome dataset JASPAR Predicted Transcription Factor Targets
Set type: transcription factor
Association: target gene-transcription factor associations predicted using known transcription factor binding site motifs
Measurement: association by computational motif search

Genes (2738):
AADACL3, AADAT, AAMP, AANAT, AASDH, ABCA13, ABCA5, ABCB1, ABCB5, ABCC5, ABCC9, ABHD12B, ABHD15, ABHD17B, ABHD8, ABR, ABTB3, ACAA2, ACAD8, ACADS, ACKR1, ACKR4, ACOT7, ACOX1, ACOX3,
ACP3, ACP6, ACSL3, ACSM1, ACTN2, ACVR1C, ACVR2A, ACVR2B, ACY3, ACYP2, ADAD2, ADAM12, ADAM2, ADAM7, ADAMTS17, ADAMTS4, ADCY6, ADGRA2, ADGRG1, ADH5, ADH7, ADIPOQ, ADIPOR2, ADORA1, ADORA3,
AEBP2, AFAP1L1, AFF1, AFF3, AGBL2, AGER, AGFG1, AGL, AGMO, AGO1, AGO3, AGTPBP1, AGTRAP, AHRR, AICDA, AIFM1, AIM2, AK4, AKAP13, AKAP19, AKR1A1, ALDH1L1, ALDH3B2, ALDH7A1, ALDH8A1,
ALDOB, ALKBH6, ALPG, ALPK1, AMACR, AMBP, AMER1, AMER2, AMFR, AMMECR1, AMOTL1, AMPD3, AMT, ANAPC10, ANAPC4, ANGPT1, ANK2, ANK3, ANKEF1, ANKRA2, ANKRD50, ANKS4B, ANO6, AOC2, AOC3,
AOPEP, AP1AR, AP2A1, APBB3, APCS, APOBEC1, APOBEC3B, APOF, APOL3, AQP1, AQP12B, AQP2, AR, ARB2A, AREG, ARG1, ARHGAP19, ARHGAP6, ARHGAP9, ARHGEF10L, ARHGEF12, ARHGEF15, ARHGEF16, ARHGEF18, ARHGEF19,
ARHGEF33, ARHGEF7, ARHGEF9, ARIH2OS, ARL10, ARL5A, ARL6IP5, ARMC3, ARMC8, ARMC9, ARMCX2, ARMH3, ARPC4, ARPC5L, ARPP21, ARR3, ARSA, ARSF, ARSI, AS3MT, ASAH1, ASB13, ASB15, ASB3, ASB6,
ASB7, ASB9, ASGR2, ASIC5, ASMTL, ASPA, ASPH, ASPHD2, ASTN1, ASXL1, ASXL2, ASXL3, ATF3, ATG12, ATG2A, ATG9A, ATG9B, ATN1, ATOSB, ATP10A, ATP11A, ATP11AUN, ATP1B4, ATP2A1, ATP5F1A,
ATP5MC3, ATP5MG, ATP5PB, ATP5PF, ATP6V0A2, ATP6V0E2, ATP6V1E1, ATP6V1G3, ATP8B4, ATXN7, B3GALNT1, B3GAT3, B4GALNT2, B9D2, BAAT, BABAM2, BANF2, BANP, BATF, BAZ2B, BBC3, BBS1, BCAR1, BCAS3, BCCIP,
BCHE, BCL2, BCL2L14, BCL6, BCL7A, BCL9L, BCLAF1, BCO1, BDKRB1, BDNF, BET1, BEX1, BICDL2, BIRC5, BIVM-ERCC5, BLCAP, BLTP2, BMP2, BMP3, BMP4, BMP5, BMX, BNC2, BNIPL, BRCA1,
BRD8, BRMS1L, BRPF1, BSPH1, BTBD9, C10orf71, C12orf42, C14orf119, C15orf61, C1GALT1, C1orf122, C1orf198, C1orf35, C1QBP, C1QTNF3, C1QTNF6, C1QTNF7, C20orf141, C20orf96, C22orf31, C22orf39, C2CD3, C2CD4D, C2orf66, C2orf69,
C3orf18, C3orf22, C4orf33, C4orf36, C6orf132, C6orf58, C9, C9orf57, CA12, CA13, CABP2, CACNA1D, CACNG2, CAD, CADM3, CADPS2, CALD1, CALU, CAMK2D, CAMK4, CAMSAP3, CAMTA1, CANT1, CAPN10, CAPN7,
CAPN8, CAPRIN1, CAPSL, CARD10, CARD16, CARD18, CARF, CASK, CASP5, CASP8, CAST, CATSPERD, CAV1, CAV2, CAVIN2, CBFA2T3, CBLB, CBR3, CBY2, CC2D2A, CC2D2B, CCDC102A, CCDC127, CCDC14, CCDC144A,
CCDC146, CCDC159, CCDC175, CCDC185, CCDC25, CCDC34, CCDC50, CCDC54, CCDC77, CCDC81, CCDC87, CCDC91, CCL11, CCL13, CCL19, CCL28, CCL3L3, CCL5, CCL7, CCNA2, CCND3, CCNH, CCPG1, CCT6B, CCT8,
CD109, CD163L1, CD1A, CD1B, CD1D, CD2, CD200R1, CD274, CD28, CD300LD-AS1, CD302, CD36, CD46, CD53, CD58, CD59, CD63, CD83, CD99, CDC20, CDC20B, CDC42EP3, CDC42EP4, CDC42SE1, CDC50A,
CDCA7L, CDCP1, CDH10, CDH13, CDH17, CDH18, CDH23, CDH6, CDH7, CDHR1, CDK15, CDK19, CDK6, CDKAL1, CDKN1A, CDKN2AIP, CDR2L, CEACAM1, CEACAM16, CEACAM6, CEBPD, CELF1, CELF2, CELF3, CENPE,
CEP120, CEP126, CEP290, CEP63, CEP68, CEP83, CER1, CERT1, CES1, CES3, CES5A, CFAP119, CFAP20, CFAP251, CFAP298, CFAP299, CFAP44, CFAP52, CFAP57, CFAP58, CFAP95, CFH, CFHR3, CFHR4, CFL2,
CFTR, CHEK2, CHGB, CHIT1, CHMP1A, CHMP1B, CHMP3, CHMP7, CHORDC1, CHRDL1, CHRNA1, CHST2, CHST8, CHST9, CIDEA, CIMAP1C, CIMAP3, CIMIP4, CISD3, CISH, CITED1, CITED2, CKAP2, CKAP2L, CLCA2,
CLCF1, CLCN1, CLCN3, CLDN1, CLDN11, CLDN20, CLDN23, CLDN4, CLEC10A, CLEC18B, CLEC1B, CLEC2A, CLEC2D, CLEC4A, CLEC4F, CLEC5A, CLLU1, CLNS1A, CLU, CLVS1, CMKLR1, CMKLR2, CMTM5, CNBD2, CNDP2,
CNGA3, CNGB3, CNKSR2, CNNM2, CNPY2, CNR1, CNRIP1, CNTN4, CNTNAP4, COA1, COG5, COG6, COL10A1, COL1A2, COL25A1, COL26A1, COL3A1, COL6A5, COL9A1, COLEC10, COMMD6, COPS2, COPS4, COPS6, COPS8,
COQ8B, CORO2B, COX10, COX11, COX4I1, COX7B, COX7C, CPD, CPEB3, CPOX, CPS1, CPVL, CR2, CREB3L4, CREB5, CRHBP, CRHR2, CRIP2, CRIPT, CRIPTO, CRLS1, CRP, CRTAP, CRTC2, CRYBA2,
CRYGS, CRYM, CSAD, CSDC2, CSDE1, CSE1L, CSGALNACT1, CSK, CSMD3, CSN1S1, CSN3, CSNK1A1, CSNK1A1L, CST11, CST5, CST8, CSTF2T, CT83, CTAG2, CTAGE6, CTDP1, CTF1, CTNNA3, CTSO, CTSV,
CTTNBP2, CTXN3, CUL4A, CUL4B, CUTC, CWC22, CXCL1, CXCL12, CXCL17, CXCL5, CXCR2, CYB561D1, CYB5R5, CYBC1, CYFIP2, CYP11A1, CYP1B1, CYP21A2, CYP26A1, CYP2A13, CYP2A6, CYP2A7, CYP2C18, CYP2W1, CYP3A5,
CYP4V2, CYP51A1, CYTH4, DAAM2, DAB2IP, DACH1, DAW1, DBH, DCAF17, DCAKD, DCC, DCHS1, DCPS, DCSTAMP, DCX, DDX17, DDX23, DDX25, DDX39B, DDX3X, DDX3Y, DDX42, DDX46, DEF8, DEFA1B,
DEFB106A, DEFB106B, DELE1, DENND1B, DENND2B, DENND4B, DENND4C, DEPDC5, DESI2, DGAT2L6, DGKA, DHFR2, DHX38, DIMT1, DIO2, DIP2B, DIS3, DIXDC1, DLG1, DLGAP1, DLL1, DMAC1, DMD, DMKN, DMP1,
DMRT2, DNAAF11, DNAAF4, DNAH10, DNAH11, DNAH14, DNAJB12, DNAJB4, DNAJB6, DNAJC7, DNAJC9, DNAL4, DNASE1, DNASE2B, DOCK10, DOCK11, DOCK3, DOCK8, DOK1, DOK2, DOK6, DONSON, DORIP1, DPH3, DPM3,
DPP10, DPP8, DPYS, DSCAML1, DSP, DSTYK, DTD1, DTHD1, DTNA, DTX3, DUSP1, DUSP13B, DUSP19, DYNLL2, DYNLRB1, DYNLT5, DZIP1, DZIP1L, E2F3, E2F4, EBF1, EBPL, EDC3, EDEM2, EDN1,
EDNRA, EEA1, EEF1E1, EEPD1, EFCAB11, EFCAB13, EFCAB5, EFCAB6, EFEMP1, EFNA3, EFNA5, EGR2, EHD1, EHD3, EHMT2, EID3, EIF2B4, EIF3L, EIF4E1B, EIF4E3, EIF4G1, ELAC2, ELAVL4, ELF3, ELK4,
ELOC, ELP1, ELP3, ELP4, ELSPBP1, EML6, EMP1, ENKUR, ENOX1, ENPP5, ENTREP1, ENY2, EPB41L1, EPB41L2, EPB41L5, EPC1, EPG5, EPHA3, EPHX3, EPM2A, EPO, EPYC, ERBB4, ERI1, ERICH6B,
ERP27, ESCO2, ESD, ESM1, ESR1, ESRRB, ESS2, ESYT1, ETFB, ETFRF1, ETNK1, ETS1, EVA1A, EVA1C, EXO1, EXOC3, EXOC3L1, EXTL2, EYA4, F12, FAABTP, FABP3, FAF1, FAF2, FAM107B,
FAM111A, FAM114A2, FAM120A, FAM120A2P, FAM131A, FAM133B, FAM170A, FAM177A1, FAM186B, FAM187B, FAM204A, FAM216A, FAM216B, FAM218A, FAM221A, FAM227B, FAM228A, FAM229B, FAM3B, FAM53B, FAM9A, FANCA, FANCM, FAR2, FASTKD1,
FAT1, FAT2, FBP1, FBXO25, FBXO36, FBXO4, FBXW11, FBXW7, FCAMR, FCF1, FCGR2B, FCGR2C, FCGR3A, FCGR3B, FCHO1, FCHO2, FCN1, FCRL5, FCRLA, FDCSP, FEM1B, FEV, FGB, FGF13, FGF23,
FGF4, FGF5, FGFBP1, FGFR4, FGG, FGL1, FGL2, FH, FHL1, FHL2, FHOD1, FIBIN, FIS1, FKBP1A, FKTN, FLRT3, FLVCR2, FMNL3, FMO1, FMO2, FMO4, FMOD, FN1, FNTB, FOLH1,
FOLH1B, FOXA2, FOXC2, FOXD2, FOXD4L1, FOXL1, FOXP3, FOXR2, FOXRED2, FRA10AC1, FREM1, FRMD4B, FRMPD2, FRYL, FSAF1, FSHR, FSIP1, FTL, FUS, FUT6, FUT9, FXR1, FXYD3, FXYD7, FYB1,
G6PC1, GABBR1, GABBR2, GABRB1, GABRB3, GABRG1, GABRG3, GABRR1, GAD1, GADD45A, GALK2, GALM, GALNT8, GAPDH, GAREM1, GAS2, GAS6, GASK1B, GAST, GATD3, GATM, GBE1, GBGT1, GCNT1, GCSAM,
GCSH, GDAP1L1, GEM, GEMIN7, GEMIN8, GEN1, GFAP, GFM2, GGA2, GGT5, GHRL, GIMAP5, GIMAP8, GIN1, GINS1, GJA1, GJA9, GJB4, GK5, GLCCI1, GLDC, GLI4, GLIPR1, GLIS2, GLOD4,
GLRX2, GLS2, GLT8D2, GLYR1, GMCL1, GNAI1, GNAI2, GNG5, GNG7, GNGT1, GNL3, GNRHR, GOLGA2, GOLGA3, GOLGA6L1, GOLGA6L6, GOLM1, GOSR2, GP9, GPAT2, GPATCH11, GPC4, GPD2, GPM6A, GPM6B,
GPR108, GPR132, GPR137C, GPR156, GPR157, GPR161, GPR22, GPR52, GPRC6A, GPX3, GPX7, GRAMD1C, GRAP2, GRHL3, GRIA2, GRM8, GRTP1, GSC, GSDMB, GSK3A, GSK3B, GSTA1, GSTA5, GSTO2, GTF2A1,
GTF2F2, GTF2H1, GTF2I, GTPBP8, GUCY1A1, H1-6, H2BC21, H2BC26, H2BC5, H3C11, H3C15, H4C13, H4C16, HACD4, HAGH, HAND2, HAO2, HAUS3, HAVCR1, HAVCR2, HBB, HCAR1, HCAR2, HCAR3, HCCS,
HCP5, HDAC9, HDDC2, HDDC3, HDGF, HEBP2, HECA, HECW1, HECW2, HEMK2, HERC2, HES3, HFE, HGF, HHIP, HHIPL1, HHLA2, HIC1, HIF3A, HIKESHI, HIPK1, HIPK3, HIRA, HLA-B, HLA-DOB,
HLA-DPB1, HLA-DQB2, HLA-DRB1, HLCS, HLTF, HMBS, HMGCS2, HMGN2, HMGN3, HMOX2, HNF1B, HNF4A, HNF4G, HNRNPLL, HNRNPU, HOXA10, HOXA2, HOXA3, HOXA4, HOXB1, HOXB13, HOXB4, HOXC6, HOXD10, HOXD4,
HP, HPGD, HPR, HPSE2, HRH1, HRH4, HS3ST4, HSD11B2, HSD3B2, HSDL2, HSF2, HSF2BP, HSFX1, HSPA4, HSPA5, HSPD1, HSPE1, HSPH1, HTN1, HTRA4, HUS1, HYAL1, HYCC1, IBTK, ICA1,
ICAM2, ID3, IER5, IFI27, IFI27L2, IFIT1B, IFNL1, IFNLR1, IFRD1, IFT20, IFT46, IFTAP, IGF1, IGF2, IGFALS, IGFL2, IGHMBP2, IKBKB, IKBKE, IL13, IL18, IL18BP, IL18RAP, IL19, IL1RAPL1,
IL23A, IL24, IL26, IL2RB, IL2RG, IL31RA, IL36G, IL37, IL5, IL5RA, IL6, IL7R, IL9, IL9R, ILRUN, IMPACT, IMPG2, INA, ING2, ING3, ING4, INHBC, INPP5E, INS, INS-IGF2,
INSIG1, INSIG2, INSYN2B, INTS4, IP6K2, IRAG1, IRAK4, IRF1, IRF2BP1, IRF4, IRF5, IRF7, ISOC2, ITFG1, ITGA11, ITGA3, ITGA5, ITGAL, ITGAV, ITGB1BP1, ITIH4, ITM2A, ITPKB, ITPKC, ITPRID1,
ITPRID2, IZUMO1, JARID2, JAZF1, JHY, JMY, KALRN, KATNAL2, KATNB1, KBTBD8, KCNE1, KCNE3, KCNE5, KCNG3, KCNIP1, KCNIP4, KCNJ5-AS1, KCNJ8, KCNK1, KCNK10, KCNK16, KCNK17, KCNK2, KCTD1, KCTD19,
KCTD2, KCTD5, KCTD6, KDM4A, KDM4C, KDM5D, KDM8, KDR, KEAP1, KERA, KIAA0232, KIAA0513, KIAA0586, KIAA0825, KIAA0930, KIAA1586, KIDINS220, KIF20A, KIF25, KIF2C, KIF4B, KIF5A, KIF5B, KIF5C, KIFAP3,
KIN, KLC4, KLHDC8B, KLHL13, KLHL21, KLHL25, KLHL32, KLHL41, KLHL5, KLHL7, KLHL9, KLK6, KLK9, KLKB1, KPNA1, KPNA2, KPNA5, KRT13, KRT2, KRT28, KRT3, KRT38, KRT40, KRT74, KRTAP1-1,
KRTAP10-5, KRTAP11-1, KRTAP12-2, KRTAP19-6, KRTAP19-8, KRTAP26-1, KRTAP5-1, KRTAP5-2, KRTAP8-1, KRTAP9-9, KRTDAP, L1TD1, LAMA3, LARP4, LARS1, LARS2, LATS1, LAX1, LBH, LBR, LCE2A, LCE3C, LCE3D, LCLAT1, LCMT1,
LCMT2, LCOR, LCORL, LDAH, LDLRAD2, LDLRAD3, LEFTY2, LEPR, LEPROT, LETM2, LETMD1, LGALS13, LGALS14, LGALS16, LGALS3BP, LHCGR, LHFPL6, LHPP, LHX9, LIAS, LILRA4, LILRA6, LILRB1, LILRB3, LIM2,
LIMS2, LINC02694, LINC02872, LINC02909, LINC02914, LINGO1, LIPT1, LLPH, LMAN1, LMNTD1, LMO3, LOC100132146, LOC154872, LOXL1, LPA, LPCAT1, LPIN2, LPO, LPP, LPXN, LRFN2, LRGUK, LRIF1, LRIG3, LRP2BP,
LRRC41, LRRC55, LRRC71, LRRC8C, LRRK1, LRRK2, LRRN1, LRRN4CL, LRRTM4, LSAMP, LSM6, LSMEM1, LTB4R2, LTBP1, LTF, LTO1, LUM, LUZP2, LY6H, LYN, LYNX1, LYPD1, LYZL1, LYZL6, MAB21L2,
MAB21L4, MACC1, MACO1, MACROH2A1, MAD1L1, MAEL, MAF, MAGEA11, MAGEA12, MAGEA8, MAGEB10, MAGEB3, MAGEB4, MAGEC2, MAGEH1, MAGEL2, MALSU1, MANEA, MANSC1, MAP10, MAP2, MAP2K5, MAP3K13, MAP4K2, MAP6,
MAP7, MAPDA, MAPRE2, MARF1, MARK2, MASP1, MASP2, MAST4, MASTL, MAT1A, MAT2B, MBD3L2, MBL2, MBNL1, MBNL3, MBTD1, MBTPS1, MCC, MCOLN3, MCTP2, MCU, MCUR1, MDFIC, ME1, ME3,
MEAF6, MECP2, MED10, MED17, MED25, MED27, MED29, MEF2C, MEPE, METTL17, METTL25, METTL25B, METTL3, MFAP3, MFAP3L, MFF, MFSD1, MGA, MGST3, MIA, MIA2, MICAL1, MICOS10, MICU3, MID1,
MIER1, MIER3, MINDY3, MIPEP, MIR1915HG, MITF, MLC1, MLF1, MLLT10, MLN, MMAA, MME, MMEL1, MMP1, MMP16, MMP25, MMP3, MMP7, MMS19, MND1, MNDA, MOB3C, MOB4, MOG, MORC2,
MORF4L2, MOV10L1, MOXD1, MPDZ, MPEG1, MPHOSPH10, MPHOSPH6, MPHOSPH8, MPL, MPP2, MPPED2, MPZL3, MR1, MRAP, MRFAP1L1, MRI1, MRPL16, MRPL32, MRPL33, MRPL34, MRPL43, MRPL44, MRPL52, MRPL54, MRPS11,
MRPS12, MRPS14, MRPS26, MRPS27, MRPS30, MRPS31, MRTO4, MS4A10, MS4A12, MS4A4A, MS4A8, MSANTD1, MSH3, MSS51, MSTN, MSTO1, MT1A, MT1F, MTARC2, MTCL1, MTCL3, MTFP1, MTHFR, MTMR11, MTMR7,
MTO1, MTREX, MTRF1L, MTSS1, MTURN, MTUS1, MTX3, MUC1, MUC15, MUC5B, MUC7, MUSK, MVB12A, MVB12B, MVD, MXI1, MXRA5, MYBPC1, MYBPC2, MYCBP, MYCBP2, MYCN, MYH2, MYL1, MYL7,
MYO1A, MYO1B, MYO1F, MYO7B, MZB1, MZT2B, N4BP2, N4BP2L2, NAA20, NAA38, NAALAD2, NAALADL2, NABP2, NACA, NAF1, NAMPT, NANOG, NAP1L3, NAPA, NAPG, NAV2, NBAS, NBL1, NBPF15, NBPF4,
NBPF9, NCDN, NCOA1, NCOA2, NCOA7, NCS1, NDC1, NDST3, NDUFA5, NDUFB4, NDUFC1, NDUFC2, NDUFC2-KCTD14, NDUFS1, NDUFV1, NEBL, NECAP2, NEK2, NEK4, NEK5, NELFCD, NEUROD4, NFIA, NFIL3, NFKBIB,
NFKBIL1, NFU1, NGRN, NHS, NHSL3, NIF3L1, NIPSNAP2, NKIRAS2, NKX2-4, NKX2-5, NKX3-2, NLRP3, NMB, NME5, NMNAT2, NMS, NNT, NOL3, NOS1, NOTCH3, NOX1, NOX4, NOX5, NOXA1, NPAS2,
NPEPL1, NPFFR2, NPL, NPR3, NPRL2, NPY2R, NQO2, NR1D1, NR1H3, NR1I2, NR1I3, NR2C1, NR2C2, NR2F1, NRAP, NRCAM, NREP, NRF1, NRG1, NRG3, NRIP3, NRN1L, NRP1, NRP2, NRXN2,
NSFL1C, NSMCE2, NTM, NTN4, NTPCR, NTRK3, NTSR2, NUBPL, NUDT9, NUGGC, NUP35, NUP88, NUP98, NUS1, NUTM2A, NUTM2F, NUTM2G, OAS2, OAZ3, OGFOD1, OLFML1, OMD, OPN4, OPN5, OPRM1,
OPRPN, OR10A4, OR10W1, OR13A1, OR2B3, OR4K1, OR51I1, OR52A4P, OR52B4, OR52D1, OR52K1, OR52L1, OR56B1, OR9Q1, ORC5, ORC6, ORMDL3, OSBP, OSBPL6, OSBPL7, OSR2, OSTC, OSTM1, OTOGL, OTOR,
OTX2, OXCT1, OXCT2, OXGR1, OXR1, P2RY1, P2RY12, P2RY2, P2RY6, P3H2, P4HA1, PABIR3, PABPC4, PACRG, PACSIN1, PAK1IP1, PALM2AKAP2, PALS1, PALS2, PAM, PAM16, PANK3, PAPPA2, PAQR8, PARG,
PARK7, PARL, PARM1, PARP14, PARP8, PATE1, PATZ1, PAX4, PAX8, PBLD, PBXIP1, PCBD1, PCCA, PCDH11X, PCDH17, PCDH19, PCDHA11, PCDHA2, PCDHA9, PCDHB10, PCDHB13, PCDHB7, PCF11, PCK1, PCLO,
PCMTD2, PCNA, PCSK2, PCSK5, PDCD2L, PDE11A, PDE1B, PDE1C, PDE2A, PDE4D, PDE4DIP, PDE5A, PDE6A, PDE6G, PDGFD, PDP2, PDX1, PDZD4, PDZK1IP1, PDZRN3, PEG10, PEG3, PERP, PES1, PEX2,
PEX26, PEX5, PF4, PFDN1, PFKFB2, PFKFB4, PGAP3, PGBD1, PGBDF, PGC, PGGHG, PGGT1B, PGK1, PGK2, PGLYRP2, PGLYRP4, PGM3, PGPEP1L, PHACTR2, PHACTR4, PHB1, PHC1, PHF11, PHF14, PHKG2,
PHOSPHO2, PIGB, PIGC, PIGK, PIGT, PIGU, PIGV, PIGW, PIK3C2G, PIK3CG, PIK3R2, PIK3R4, PIK3R6, PIKFYVE, PIM2, PIN1, PIP4K2A, PIP4P2, PIRT, PITPNM1, PITX2, PKD1L1-AS1, PKHD1L1, PKIG, PKN1,
PKP1, PKP3, PLA2G3, PLA2R1, PLAC1, PLAU, PLAUR, PLCG1, PLCH1, PLCXD3, PLEKHB1, PLEKHG4, PLEKHS1, PLG, PLK4, PLPPR1, PLPPR5, PLS1, PLXNC1, PMAIP1, PMF1, PMF1-BGLAP, PMFBP1, PMM1, PMP2,
PMVK, PNLIPRP3, PNPLA6, PNRC2, POC1A, PODNL1, POGLUT1, POLG, POLG2, POLR1B, POLR2F, POLR2K, POLR3F, POM121C, PORCN, POTEF, POU2AF2, POU4F1, POU5F1B, POU6F1, PPA1, PPARD, PPDPFL, PPIF, PPM1J,
PPP1R12A, PPP1R12C, PPP1R13L, PPP1R14B, PPP1R21, PPP1R26, PPP1R35, PPP1R3B, PPP1R9A, PPP2R1A, PPP2R1B, PPP2R2A, PPP2R2B, PPP2R2C, PPP2R5A, PPP2R5C, PPP3CB, PPTC7, PRAMEF1, PRAMEF14, PRAMEF19, PRB3, PRCC, PRDM14, PRDM2,
PRDM5, PRDX5, PRELID3B, PREPL, PRH1, PRH2, PRICKLE1, PRKACA, PRKN, PRMT5, PRNP, PROC, PROK2, PROSER2, PRPS1, PRPSAP1, PRR32, PRRG1, PRSS3, PRSS35, PRXL2B, PSAT1, PSD3, PSEN1, PSMD6,
PSME1, PSME2, PSMF1, PSPH, PSRC1, PTCH1, PTEN, PTER, PTGER4, PTH1R, PTHLH, PTK2B, PTK6, PTK7, PTPN13, PTPN18, PTPRD, PTPRE, PTPRF, PTPRM, PTPRR, PTPRT, PUM3, PURA, PURB,
PUS3, PUS7L, PWP2, PWWP2A, PXDNL, PYGO2, QNG1, QTMAN, RAB19, RAB27A, RAB29, RAB30, RAB31, RAB39B, RAB3A, RAB3GAP2, RAB40A, RAB41, RAB42, RAB4B, RAB9A, RABAC1, RAD21, RAD51, RAD51AP2,
RAD51B, RAG2, RAI14, RAI2, RALBP1, RALGAPA1, RALY, RANBP1, RANBP6, RANGAP1, RANGRF, RAPGEF3, RAPGEF4, RAPGEF5, RAPGEF6, RARRES1, RARS1, RASA1, RASAL1, RASAL2, RASGRP3, RASL12, RASSF10, RASSF5, RBBP7,
RBFOX1, RBFOX2, RBL2, RBM11, RBM18, RBM22, RBM28, RBM41, RBM46, RBMX, RBP3, RCBTB1, RCBTB2, RCL1, RCN1, RCN3, RDH11, RDH12, RDH13, RDH5, RDM1, RECK, RECQL, REDIC1, REG1A,
REG4, RERE, RETREG3, RFPL1, RFX6, RFX8, RGL1, RGL3, RGL4, RGPD2, RGR, RGS12, RGS13, RGS16, RGS19, RGS2, RGS20, RGS4, RGS6, RGSL1, RHBDD1, RHBDL2, RHCG, RHD, RHOBTB1,
RHOF, RHOU, RIMS1, RIMS3, RIOX2, RIPPLY1, RIPPLY2, RIT1, RLIG1, RLIM, RLN1, RMDN2, RMND1, RNASE1, RNASE9, RNF103, RNF103-CHMP3, RNF14, RNF145, RNF150, RNF166, RNF214, RNF4, RNF41, RNPC3,
ROPN1L, RORC, ROS1, RPGR, RPIA, RPL14, RPL26, RPL31, RPL35A, RPL36A, RPL36AL, RPL41, RPRML, RPS14, RPS16, RPS24, RPTOR, RRAGD, RRH, RRM2B, RSPH10B, RSPH10B2, RSPO1, RSRC2, RSRP1,
RTCA, RTF2, RTL1, RTL3, RTL8B, RTN1, RUNX1, RUNX1T1, RUSC2, RUSF1, RWDD1, RWDD4, RXFP2, S100A12, S100A3, S100A8, S100B, S100PBP, SAA4, SACM1L, SAG, SAMD13, SAMD4A, SAMD9L, SAMHD1,
SARDH, SATB1, SATB2, SAXO1, SAXO6, SBF2, SCG2, SCG3, SCGB2A1, SCLT1, SCN2A, SCN3B, SCNM1, SCNN1B, SCOC, SCPEP1, SDAD1, SDHAF1, SDR16C5, SEC11C, SEC22A, SEC22C, SEC23A, SEC24B, SEC24C,
SEC61G, SECISBP2L, SEH1L, SEL1L, SEL1L3, SELENOK, SELENON, SELENOP, SELPLG, SEMG1, SENP6, SEPHS1, SEPHS2, SEPSECS, SERINC1, SERINC4, SERPINA1, SERPINA10, SERPINB6, SERPINB7, SERPINE2, SERPINI1, SERPINI2, SERTAD3, SETBP1,
SETDB2, SEZ6, SF3B1, SFN, SFT2D3, SFTA3, SGK1, SGK2, SGK3, SH2D5, SH2D6, SH3BGRL2, SH3KBP1, SH3RF2, SHC3, SHCBP1, SHH, SHISA3, SHISAL2A, SHMT2, SHOC2, SHROOM1, SIAH1, SIAH3, SIDT1,
SIM1, SIMC1, SINHCAF, SIPA1, SIT1, SKA2, SKIC8, SKP2, SLAIN1, SLAMF6, SLC10A1, SLC12A1, SLC12A2, SLC13A3, SLC13A4, SLC14A1, SLC16A13, SLC16A9, SLC17A3, SLC17A4, SLC1A3, SLC22A1, SLC22A14, SLC22A3, SLC22A6,
SLC23A1, SLC23A3, SLC24A5, SLC25A14, SLC25A21, SLC25A24, SLC25A43, SLC26A6, SLC2A11, SLC2A12, SLC2A4, SLC2A8, SLC30A10, SLC30A7, SLC30A9, SLC35A1, SLC35A3, SLC35C1, SLC35G1, SLC35G5, SLC35G6, SLC36A2, SLC37A3, SLC37A4, SLC38A7,
SLC39A1, SLC39A12, SLC39A8, SLC43A1, SLC44A1, SLC44A5, SLC4A10, SLC4A1AP, SLC4A7, SLC4A8, SLC51A, SLC52A3, SLC67A1, SLC6A13, SLC6A4, SLC7A13, SLC7A3, SLC7A4, SLC7A6OS, SLC8A3, SLCO4A1, SLCO5A1, SLCO6A1, SLF1, SLFN11,
SLIT3, SMAD3, SMAD5, SMAD9, SMAP1, SMARCAL1, SMARCD3, SMARCE1, SMPD1, SMPD3, SMR3A, SMUG1, SNAP23, SNIP1, SNRPA1, SNRPC, SNRPN, SNTB1, SNTG1, SNURF, SNW1, SNX10, SNX11, SNX13, SNX16,
SNX29, SNX9, SOBP, SOD3, SOFU1, SORBS3, SOS2, SOST, SOWAHC, SOX2, SP140, SP140L, SP7, SPACA1, SPACDR, SPAG11B, SPANXN2, SPARCL1, SPART, SPAST, SPATA17, SPATA19, SPATA25, SPATA31D4, SPATS1,
SPDYE4, SPEF1, SPHK2, SPIN2B, SPIN3, SPIN4, SPINK13, SPINK6, SPMIP5, SPOPL, SPRED2, SPRR1A, SPRR2A, SPRR2E, SPRR2F, SPRY1, SPRYD7, SPTAN1, SPTLC1, SPTSSA, SRBD1, SREBF1, SREK1, SRI, SRP72,
SRPRB, SRRD, SRSF8, SSBP3, SSH1, SSMEM1, SSPN, SSR2, SST, SSTR1, ST18, ST3GAL5, ST8SIA3, STAB2, STAG2, STARD5, STAT5A, STC2, STEAP2, STEAP3, STEEP1, STIL, STK32C, STON1-GTF2A1L, STPG1,
STRIP1, STS, STX12, STX17, STX1B, STX2, STX8, STXBP6, SUDS3, SUGT1, SULT1B1, SUMO2, SUN3, SUPT6H, SUPV3L1, SURF1, SUSD2, SUSD4, SWT1, SYBU, SYMPK, SYN3, SYNE2, SYNE3, SYNPO2,
SYNPR, SYT11, SYT6, SYT8, SYTL2, TAC1, TAF1, TAF4B, TAF7, TAGLN3, TAMM41, TANC1, TANK, TAOK2, TARS1, TARS2, TAS2R1, TAS2R7, TBATA, TBC1D13, TBC1D14, TBC1D29P, TBC1D32, TBC1D8B, TBCC,
TBCK, TBX5, TCAF1, TCAF2, TCEAL7, TCEAL8, TCEANC, TCF19, TCF7L2, TCL1A, TCP11, TCTN1, TDRD1, TDRD9, TDRKH, TEAD1, TEAD4, TECRL, TEDC1, TEF, TEKT5, TENT5D, TEP1, TEX101, TEX12,
TEX19, TEX264, TEX38, TF, TFAP2D, TFE3, TFG, TFPI2, TG, TGFB2, THAP1, THAP10, THAP11, THBS4, THNSL2, THOC2, THOC6, THRAP3, TIAL1, TIAM2, TIE1, TIMM8A, TIMP2, TIMP3, TJP1,
TJP2, TKTL2, TLE2, TLE4, TLX3, TM4SF4, TMC4, TMED1, TMED3, TMED7, TMED7-TICAM2, TMEM119, TMEM126B, TMEM143, TMEM14A, TMEM164, TMEM176A, TMEM178A, TMEM192, TMEM196, TMEM212, TMEM214, TMEM217, TMEM220, TMEM244,
TMEM255A, TMEM266, TMEM33, TMEM38B, TMEM59, TMEM61, TMEM88, TMF1, TMOD1, TMOD3, TMPO, TMPRSS11B, TMPRSS11E, TMPRSS11F, TMPRSS2, TMT1B, TMUB2, TMX1, TMX4, TNFRSF13C, TNFRSF14, TNFRSF19, TNFRSF6B, TNFSF18, TNFSF4,
TNIP3, TNN, TNRC18, TNRC6A, TNS2, TOM1L1, TOMM40, TONSL, TOPBP1, TOR1AIP1, TOX4, TP53, TP53AIP1, TP53BP1, TP53BP2, TP53I11, TP53INP2, TP53RK, TPBG, TPD52L1, TPH1, TPM4, TPR, TPT1, TPTE,
TRABD2A, TRAF1, TRAF3IP2, TRAF3IP3, TRAF5, TRAIP, TRAPPC3, TRAPPC3L, TRAT1, TREML4, TRH, TRIB2, TRIM17, TRIM23, TRIM36, TRIM38, TRIM39, TRIM42, TRIM45, TRIM73, TRIM74, TRIOBP, TRIP10, TRIQK, TRMT10A,
TRPM7, TRPS1, TRPT1, TRUB1, TSBP1, TSLIG3B, TSPAN1, TSPAN12, TSPAN3, TSPAN4, TSPAN6, TSPEAR, TSPY2, TSSC4, TTBK1, TTC1, TTC19, TTC33, TTC39A, TTC39C, TTC5, TTLL2, TUBAL3, TUBGCP3, TULP2,
TXLNGY, TYW1, TYW1B, TYW3, UBC, UBE2A, UBE2B, UBE2D4, UBE2E1, UBE2E3, UBE2F, UBE2NL, UBE2Q2, UBE2R2, UBE4A, UBP1, UBR2, UBTF, UBXN1, UBXN11, UBXN7, UCHL5, UCK2, UFD1, UGT1A1,
UGT1A9, UGT8, UMOD, UNC119B, UNC45A, UNC5C, UNC80, UNKL, UPP2, UQCR10, URI1, USH2A, USHBP1, USP25, USP27X, USP29, USP33, USP36, USP4, USP42, USP48, UTP11, UTP4, UVRAG, UXS1,
VAMP7, VANGL1, VAT1L, VAX1, VBP1, VCPIP1, VDR, VGLL4, VIM, VIT, VKORC1, VLDLR, VMP1, VNN2, VPS25, VPS26B, VRK2, VSIG1, VWA1, WARS1, WASHC3, WBP1L, WDCP, WDFY2, WDPCP,
WDR17, WDR20, WDR38, WDR45B, WDR5, WDR59, WDR5B, WDR74, WDR83, WDR86, WDSUB1, WFDC12, WFDC8, WNT5B, WNT8A, WRNIP1, WSCD2, XAGE1B, XAGE2, XAGE3, XAGE5, XIRP1, XIRP2, XKR3, XPNPEP1,
XPO5, XRCC1, XRCC4, YAP1, YBEY, YBX2, YIPF5, YOD1, YPEL2, YWHAE, YWHAH-AS1, ZBED11, ZBED5, ZBED8L, ZBTB11, ZBTB18, ZBTB33, ZC3H11D, ZC3HAV1, ZCCHC14, ZCCHC17, ZCCHC3, ZCCHC4, ZCRB1, ZCWPW2,
ZDBF2, ZDHHC15, ZDHHC21, ZFP1, ZFP37, ZFP62, ZFP69B, ZFPM2, ZFX, ZFYVE26, ZGPAT, ZIM2, ZMAT5, ZMIZ2, ZMYM6, ZMYND11, ZNF112, ZNF134, ZNF136, ZNF138, ZNF148, ZNF155, ZNF160, ZNF17, ZNF175,
ZNF181, ZNF195, ZNF2, ZNF213, ZNF219, ZNF22-AS1, ZNF221, ZNF222, ZNF223, ZNF225, ZNF226, ZNF227, ZNF230, ZNF233, ZNF234, ZNF235, ZNF24, ZNF248, ZNF26, ZNF274, ZNF276, ZNF280A, ZNF286B, ZNF296, ZNF302,
ZNF304, ZNF311, ZNF331, ZNF334, ZNF337, ZNF34, ZNF37A, ZNF407, ZNF418, ZNF420, ZNF425, ZNF436, ZNF45, ZNF451, ZNF454, ZNF460, ZNF470, ZNF471, ZNF473, ZNF497, ZNF503, ZNF532, ZNF548, ZNF551, ZNF566,
ZNF568, ZNF570, ZNF580, ZNF586, ZNF587, ZNF593, ZNF596, ZNF600, ZNF608, ZNF614, ZNF624, ZNF641, ZNF646, ZNF655, ZNF669, ZNF680, ZNF683, ZNF726, ZNF749, ZNF763, ZNF772, ZNF774, ZNF782, ZNF783, ZNF79,
ZNF799, ZNF814, ZNF84, ZNG1A, ZNG1B, ZNG1C, ZNG1E, ZNG1F, ZNRF3, ZRANB2, ZSCAN22, ZSCAN25, ZWILCH

Gene list: STAT3
signal transducer and activator of transcription 3 (acute-phase response factor). The protein encoded by this gene is a member of the STAT protein family. In response to cytokines and growth factors, STAT family members are phosphorylated by the receptor associated kinases, and then form homo- or heterodimers that translocate to the cell nucleus where they act as transcription activators. This protein is activated through phosphorylation in response to various cytokines and growth factors including IFNs, EGF, IL5, IL6, HGF, LIF and BMP2. This protein mediates the expression of a variety of genes in response to cell stimuli, and thus plays a key role in many cellular processes such as cell growth and apoptosis. The small GTPase Rac1 has been shown to bind and regulate the activity of this protein. PIAS3 protein is a specific inhibitor of this protein. Three alternatively spliced transcript variants encoding distinct isoforms have been described. [provided by RefSeq, Jul 2008] (NCBI Entrez Gene Database, 6774)
Link: http://www.ncbi.nlm.nih.gov/gene/6774
